Organism: Rattus norvegicus
Source: miEAA, GO Annotations indirect mature

microRNAs (1):
- rno-miR-21-3p

microRNA set: susceptibility to natural killer cell mediated cytotoxicity (GO:0042271)
